Organism: Homo sapiens
Source: miEAA, GO Annotations indirect mature

microRNAs (81):
- hsa-let-7b-5p
- hsa-miR-124-3p
- hsa-miR-133a-3p
- hsa-miR-153-5p
- hsa-miR-155-5p
- hsa-miR-15a-5p
- hsa-miR-15b-5p
- hsa-miR-16-5p
- hsa-miR-186-5p
- hsa-miR-18a-5p
- hsa-miR-1910-3p
- hsa-miR-193b-5p
- hsa-miR-195-5p
- hsa-miR-208a-5p
- hsa-miR-208b-5p
- hsa-miR-218-5p
- hsa-miR-2467-3p
- hsa-miR-25-3p
- hsa-miR-2681-5p
- hsa-miR-302f
- hsa-miR-3064-3p
- hsa-miR-3133
- hsa-miR-3140-3p
- hsa-miR-32-3p
- hsa-miR-32-5p
- hsa-miR-320a-3p
- hsa-miR-320b
- hsa-miR-320c
- hsa-miR-320d
- hsa-miR-3609
- hsa-miR-3622a-3p
- hsa-miR-3622b-3p
- hsa-miR-363-3p
- hsa-miR-367-3p
- hsa-miR-3680-3p
- hsa-miR-3714
- hsa-miR-375-3p
- hsa-miR-3923
- hsa-miR-424-5p
- hsa-miR-4318
- hsa-miR-4429
- hsa-miR-4446-5p
- hsa-miR-4468
- hsa-miR-4474-3p
- hsa-miR-450b-5p
- hsa-miR-4693-5p
- hsa-miR-4708-3p
- hsa-miR-4715-3p
- hsa-miR-4742-5p
- hsa-miR-4760-5p
- hsa-miR-4774-5p
- hsa-miR-490-3p
- hsa-miR-497-5p
- hsa-miR-507
- hsa-miR-532-5p
- hsa-miR-545-3p
- hsa-miR-548ac
- hsa-miR-548ah-5p
- hsa-miR-548bb-3p
- hsa-miR-548d-3p
- hsa-miR-548h-3p
- hsa-miR-548z
- hsa-miR-557
- hsa-miR-5585-3p
- hsa-miR-561-3p
- hsa-miR-6077
- hsa-miR-619-3p
- hsa-miR-6511a-5p
- hsa-miR-6511b-5p
- hsa-miR-6765-3p
- hsa-miR-6809-5p
- hsa-miR-6811-5p
- hsa-miR-6814-5p
- hsa-miR-6815-3p
- hsa-miR-6838-5p
- hsa-miR-7-5p
- hsa-miR-8061
- hsa-miR-892a
- hsa-miR-9-3p
- hsa-miR-92a-3p
- hsa-miR-92b-3p

microRNA set: blood vessel lumenization (GO:0072554)
